# bumetanide

Organism: Homo sapiens
Source: DSigDB
Evidence: PubChem bioassay activity

Targets (5):
- CFTR (CF transmembrane conductance regulator)
- ABCB1 (ATP binding cassette subfamily B member 1)
- NFE2L2 (NFE2 like bZIP transcription factor 2): Potency 5.8048 uM; Potency 6.5131 uM
- MAP4K2 (mitogen-activated protein kinase kinase kinase kinase 2)
- SLC12A5 (solute carrier family 12 member 5)
